checkpoint clamp complex
Sus scrofa, Gene Ontology annotations

Conserved heterotrimeric complex of PCNA-like proteins that is loaded onto DNA at sites of DNA damage.

Identifier: GO:0030896
Synonyms: CCC; Rad9-Hus1-Rad1 (9-1-1) clamp complex
Parent terms: is a nuclear protein-containing complex; part of condensed nuclear chromosome
Aspect: cellular component
Evidence codes: IBA biological aspect of ancestor; IEA electronic annotation

Genes annotated directly (4):
- RAD9A (RAD9 checkpoint clamp component A): part of, IEA; IBA
- RAD1 (RAD1 checkpoint DNA exonuclease): part of, IBA; IEA
- RAD9B (RAD9 checkpoint clamp component B): part of, IEA; IBA
- HUS1 (HUS1 checkpoint clamp component): part of, IEA; IBA
